Organism: Homo sapiens
Source: Harmonizome dataset Allen Brain Atlas Adult Human Brain Tissue Gene Expression Profiles
Set type: tissue
Association: gene-tissue associations by differential expression of gene across tissues
Measurement: gene expression by microarray

High expression (1105):
PMCH, CRHBP, HCRT, NPVF, MINAR2, CALCR, WNT7B, LMAN2L, CPLANE2, PODXL2, ACOT12, DGKK, SPINT2, ZSCAN1, C2orf66, RWDD2A, SCAND1, PAM, LKAAEAR1, AGPAT2, SMG8, GNG4, HENMT1, TM2D3, CALY,
C1QTNF12, NAP1L3, FAM133A, NAP1L5, RCN2, GPR83, SGSM1, NPB, B3GALNT1, DIRAS3, GORAB, MRPL17, RHBDD2, SLC22A3, SLC22A6, LOC390705, PCSK1N, QPCT, TUFT1, GNG8, IGSF1, PABPC1L2B, CALB2, ZNF10, STAT5B,
CREB3, RALYL, NGB, MYH7, TSN, PEG10, KCNJ5, HES5, MAGED4B, MYDGF, NR2F2, ZXDA, TXNDC5, SCG2, PPP2R3B, ADAMTS7, ZKSCAN2, GSTP1, KBTBD6, LRCH2, ZNF280A, BET1, MSRB2, TM2D2, SLC25A21,
TERF2IP, MAGED1, RFX4, NUDT10, LOC79160, SLC22A17, PCYOX1, OTX1, SGCZ, SAAL1, PABPC1L2A, TRIM61, NEB, HDC, CTH, PCDH17, LIN7B, NANOS1, MAGEH1, RNGTT, RADX, CRIM1, CYP4Z1, EEF1AKMT1, GADD45GIP1,
PUM1, SYT6, CD5, CARTPT, DLX2, CTHRC1, PLD6, SIL1, TBC1D10A, B3GNT1, ABCB6, CDC37L1, AASDHPPT, BUB3, C22orf42, HMGCLL1, NUDT21, GSPT2, COG5, RIMBP3, NKRF, WBP4, PPAT, TRMT112, FAM114A2,
TXNRD3, RPAP3, TENT5A, IMPACT, FOXD2, HADH, SMCO4, TMEM182, GPA33, GABRG3, PRMT2, KCNIP1, CEP70, SARAF, ACOX2, PCDH15, MAGEL2, TSBP1, MEAF6, TLE6, C22orf23, STK32B, GTF2B, ZMYND12, ZNF275,
PEX39, TMEM17, GHDC, FAM169A, POGLUT3, TP53BP1, EID2B, SGSH, GET1, MRPL44, CD247, LOC728392, HMGN4, MUM1, DTD1, AZI2, NDN, TSPAN3, ZBTB11-AS1, TPST1, GLOD4, ZNF568, UBR1, ATXN3, TAF1A,
MARVELD1, NUDT17, GADD45A, HSPA5, CTXN2, AMACR, WDR36, CD200, SCN7A, FGL1, MAGEE2, IFT56, NKAIN4, FRMPD1, PTDSS1, NAGS, FKBP11, KCNE2, NEXMIF, BRINP3, SYTL5, ZCWPW2, ISYNA1, DKK1, TEX26,
KLHL12, TSPAN33, MMUT, LRRC24, USP51, GFPT1, IGFBP3, LOXL1, MSH5, PLA2G1B, PRKD1, B4GALT7, EID1, ADH5, LONRF2, TGFB1I1, HSDL1, CITED4, THNSL2, PON3, PARN, TP53RK, FUCA1, WNK3, ASS1,
SDF2L1, LOC100130256, ZCCHC18, ORMDL1, RRAGB, NIPSNAP3B, KPNA2, CHST7, CHODL, CRYGA, GHRH, SPRR2G, QRFPR, MAOB, KLHDC8B, MGAT4C, ANKFN1, FGF2, ZDBF2, STK32A, GABRG1, TOM1L1, ADRA2A, APCDD1, BET1L,
SCN3A, ANKRD55, MYL7, TUSC3, DPY30, MRPS26, CLNS1A, PGAP1, NPR3, DZIP3, RND3, PCBD1, COX18, LINC00574, MRPS6, DAAM1, SUSD1, CPO, ID4, PFN4, TRO, EIF4E, MIPOL1, MAEA, CRABP2,
PTGES, FAM90A1, AIG1, DEUP1, TMEM42, METTL5, LOC375196, IL13RA2, UBAP1L, DNAH14, LPA, LINC00310, NUDT11, MMGT1, HEYL, MCFD2, PANX1, FAIM, DAP3, DIAPH3, ZNF512, GPC3, RAB27B, SIM1, SARNP,
SCAMP1, ZNF331, HDGFL1, GOLPH3L, LRRC37A6P, MOV10, FZD5, TSEN34, DHRS2, SNU13, PSMD10, TSPYL4, ELAC1, ZNF853, KRT10-AS1, FGGY, HMGCL, MORF4L2, DNAJB9, CD274, ALK, PDYN, PPIL1, DLL3, HACD3,
TMEM91, TMEM263, SWT1, PNPLA4, GALNT16, MCTP2, NMB, ZMYM3, STARD7, CRYGD, SPIN4, MYBPC2, CHID1, RAP1B, GLT8D1, PSMB1, TFPI2, PCDH18, URB1-DT, OXT, L3MBTL1, SPTLC1, LOC642852, BAIAP3, BLCAP,
NME9, PLOD2, NINJ1, SLC25A21-AS1, NAA38, APOE, OS9, PLSCR5, FNDC3A, TMEM267, ZNF280B, CFAP91, ACTA1, P4HA2, TAC1, NUCB2, DNAAF4, EMC7, POTED, RAD17, VWA5A, GDPD2, CFAP61, SMIM12, SSR4,
FARSB, NPHP1, TRMT112P6, PYCR1, SCN9A, GALR1, MAPK1IP1L, PTS, STRAP, SHISAL2A, RBBP8, OSTC, RNF180, THSD7B, CT45A1, FNDC9, PTPRM, C17orf67, SRSF12, SLC1A4, TMED8, CCDC28A, SLC25A1, SPACA9, SPMIP5,
CPAMD8, OSTCP2, UNC119B, C2orf72, UBFD1, CCS, VAX1, CDCA7, CETN2, ZNF518B, TSPYL2, GLG1, CDC25A, LINC02716, MIR9-1HG, RAB1A, OGFOD1, GNG10, UQCC6, ELP2, P3H2, SLC6A15, CENPBD1P, SELENOT, PSME2,
L3MBTL3, MIA2, GSAP, GAD1, DPH5, AVP, GAL, SYTL4, OSTM1, PITHD1, CCDC39, NTS, UQCC2, LRRC17, CAPS2, G3BP2, SMIM10L2A, SLC5A3, GABRQ, TEAD1, LOC100131532, NRARP, ZNF215, SLC9A6, OTP,
TCEAL5, LINC02880, MEST, DLK1, TMEM196, SAMD3, VWC2L, LOC100049716, SLC17A8, WNT4, DHX57, ABHD1, WDR5B, PODNL1, POFUT2, BEX5, RNF149, UQCC3, TCTN1, CCT5, SAR1A, SULF1, VDR, NAA30, N4BP2,
LOC400750, TSPAN19, GPX3, TUBB, SUN3, PROC, ZCCHC12, CITED1, SLC26A11, HGSNAT, SLC50A1, ABAT, PLSCR4, CDC16, STXBP4, RPN2, KRABD4, MIR137HG, DARS1, CTAGE11P, EIF3J-DT, FAM117B, RAN, ARHGAP36, PTPMT1,
KLHL15, TMEM100, ARID4A, PDLIM4, PEG3, SSR4P1, CACUL1, DYNC2I2, GCAT, SELENOM, CSTF3, HSD17B7, DLX1, BMP3, HTR2C, ANOS1, BMPR1A, PARP3, SALL4, NTSR2, ARMCX1, GNAS, SCML4, EGFL6, TCEAL3,
AIFM2, PABIR3, GNG12, ISM1, AKIP1, PJA1, PHYHD1, VEGFB, RAB3C, CYP4Z2P, GOLT1B, SPATA4, WDR48, ZDHHC15, NECAP1, BARX2, MAOA, DRC12, AKR7L, CBX5, LUZP2, ISL1, TRHR, TTPAL, DMGDH,
LOC150519, DENR, CISD1, DCX, CTBP1, LOC730101, CRYZ, LOC729973, VAT1, PBX4, TMTC3, ZC2HC1C, SLC7A4, SMARCD3, INTS12, CCDC181, GABRB1, PANX3, CFAP119, SLC18A2, CXXC4, ECEL1, ECE2, SOWAHC, TXNDC12,
FBXO30, HSPA13, SNX4, HSP90B1, RNF25, GNG2, OPHN1, YKT6, NAGK, IGSF5, TRIM27, FIG4, CNTNAP3P2, DPYSL3, TOX2, GPN1, KCNE3, RBAKDN, PSMD5, DDAH2, LOC100272217, FBXL13, RSU1, SLC25A30, ZNF483,
BEX4, CSMD3, KIAA0586, SPIN2B, PPP1R1C, ASNSD1, PTGFR, C6orf52, TTC8, LRFN5, TMA7, UBE2N, MPHOSPH6, AKR7A3, BPHL, FMO2, NXF2, THBS4, SPCS1, CIMIP2C, SLC6A11, UTS2, CDS2, CFAP90, DCUN1D5,
WEE1, PRY2, ERLEC1, OXTR, CBL, GRM8, C16orf82, PTBP3, APOC1, CYP2C8, LRRC61, SLC41A2, ATP5IF1, MMD2, ERO1A, SHC2, MRPL57, CNOT7, STX11, CHPT1, HSFY1, FAH, IQCH, ZNF735, FUBP1,
CATSPER3, RAB31, SPARC, BOD1, TMX4, SHFL, LORICRIN, CYP4X1, WDR27, SRI, COL9A1, TCEAL1, CCDC32, CLDN1, BCAS2, CISD2, DLX5, C4A, FGF13, KLHL1, AK8, GSTM2, GLI2, RPE65, PGRMC2,
WNT5A, EPCAM, MESD, LYRM2, TMEM47, ZNF229, FGFBP3, MAFF, NUDT7, SNX7, BSCL2, LYPD6, PTOV1, RSPRY1, CFAP47, IDH1, ACYP1, ATG9B, LPIN1, UMAD1, TOR3A, SRP14, PRKAR2A, LSM7, POLR2L,
RANGRF, SCN5A, SLC25A36, TMED3, FHAD1, LEF1, EPHA5-AS1, NLE1, CXCL2, FNDC3B, RPP40, SRP19, PCSK1, ST8SIA4, GCH1, ZPR1, F2RL2, GLUD2, FER, ZAP70, CREB3L1, SRPX, SEMA5A, PLCE1, SP5,
ASPG, STRN3, POTEI, FTO, ATAD2, MSANTD1, NPNT, CANT1, FANCL, ISOC1, FAM174B, MAGED2, CCDC196, FABP5P3, TMEM9, PEX3, BBS4, USP24, LRRC34, YIPF5, ZNF623, CADM1, EPCIP, CSNK1G3, SCO1,
ZBED10P, SLC27A5, PAICS, NBDY, SUCO, PAPOLG, SLC49A4, JKAMP, TAGAP, PGRMC1, PRMT6, PCOLCE2, SAMD11, OR13C2, NTMT2, NSUN7, DNAI7, MYO7A, SPMIP8, NOPCHAP1, EIF2AK2, SPC25, VGF, IL7, ATP10D,
BLOC1S2, RRAS2, NRN1L, ZMYND10, OCRL, GTF2F2, KCTD10, NDFIP1, CNGA3, CRISPLD1, SAMD15, STARD3NL, DGCR6L, NT5C2, HSF2, CCT8, AEN, AKR7A2, MORN4, GSTM1, AKAP14, TAB2, RD3, ASB1, CCNQ,
CMTR1, NXF5, NEK6, CD27, UNC119, LOC100289361, PPP1R42, GSTM3, DMRTC1, AHI1, SAMD13, VMA21, TBC1D32, GLRA3, HCRTR2, G3BP1, TRAF3IP2, PACRG, RAB9B, PROS1, FGFR3, PTPRO, SPR, TSPAN6, RABAC1,
CASK, PLK3, ZNF766, ZFP28, ZNF114, LOC728673, ARF4, DLEC1, ATE1, HRH3, ATP8A2, PARD3, TRAP1, PPP1R2B, DRC11, CCDC125, WDR19, GLRX5, NEBL-AS1, BLOC1S6, PTGER3, TEX9, TMEM35A, GOLM1, MTARC1,
OAZ3, DYNC2H1, DNTTIP2, PBDC1, PDGFD, NEIL2, TRH, SDHAF2, SLC7A3, NXN, RFK, LOC728613, SCARNA17, RGS9, CD63, DNALI1, GPX1P1, GLB1L, TXNRD1, TP53I3, NEK4, DDC, DNAJC10, ATOX1, SRBD1,
PEX12, C11orf71, SOX1, ZFAND1, TMEM14A, NSG2, SCAPER, LOC100132306, SDC2, CRLF3, GALR2, EDNRB, TDRP, CENPE, LY6H, ARL1, GAA, CCDC8, VOPP1, FAM167A, SSTR1, CCDC126, KLHL35, RPS26, GRN,
ENHO, UBXN10, NHS, DRC3, JPT1, PTPRN, COX16, ALDH18A1, DAPL1, RTP5, CRELD2, FADS1, AKIRIN1, PCDH11Y, CPNE2, RAD1, CENPL, USP10, PPIB, MORN5, WDR1, HMGN5, RPN1, C1orf50, SCGB1D1,
TMEM67, PSMB2, BHMT2, CYB561, PKIA, UCP2, ETFA, CASD1, C19orf44, EBPL, PCTP, STAT5A, MTMR9, PAWR, NOL3, DDOST, ODAD4, STEEP1, DZANK1, GPC4, CFAP300, PARG, RGS22, TMEM126B, LY6K,
GALNT3, DRD5, EGFEM1P, PLXNA3, TBL1Y, KLHDC10, SNRPD3, ADGRG2, EPHX2, ADCYAP1R1, TMEM106C, NAP1L6P, GUCY1B1, COX7A2L, ACHE, RNF114, ZNF285, NUS1, SOX11, FADS2, VAT1L, CMPK1, INSL5, SUPT3H, EID3,
CHAC2, HTATSF1, TMEM248, JRKL, PLXNC1, MEA1, SLC26A8, DRC2, LEKR1, TMEM208, IKBIP, SMIM10L2B, CEP43, SOX2, GPRASP2, GSTM2P1, XK, LRIG1, SPA17, GASK1A, CD81, SDE2, CCDC170, TDRD12, INTS2,
TRPC4, SCPEP1, TNFAIP6, NIPSNAP2, MPP2, MRPL20, DACH1, INTS3, TRPV2, CLVS1, GNS, CPNE3, CHUK, SHC1, ATPSCKMT, ARL6IP1, NDUFAF2, GREB1L, GJB6, ELAPOR1, CAPZA1, ZCCHC17, TMEM106B, XXYLT1, DIAPH1,
PRDX5, TMEM130, DKK2, YIPF4, WDR77, TCEAL4, ACOX1, FSD1L, ADISSP, MAD2L1, PAK1IP1, NRP2, NCBP1, DNAJC25-GNG10, OC90, KLB, STON2, IQCK, ALG9, EFEMP2, NPRL3, PPP2R5E, DKC1, ATP6V1D, CHRNA7,
DNAJA4, MTERF3, POGLUT1, CDNF, SPICE1, PTPRG, CCNO, SCARF2, CHRDL2, PSMC1, GMDS, SMAD5-AS1, PYGO2, LOC100133211, TXNDC9, CALHM6, DACH2, LPCAT1, DNAI4, MRPS21, DCUN1D4, SLC27A2, FAM161A, TUBB8, PRXL2A,
DGCR6, DOK1, TIMP3, ASL, SSBP2, RGS2, TDRG1, TADA1, MAMLD1, SLC35F2, SAYSD1, DDX24, CFAP43, CLGN, USP27X, C16orf46, ADK, SERPINE2, FZD2, FGD3, PCBD2, AKR1E2, DYRK4, CMTR2, MLLT1,
SERPINI2, MRPL32, ERICH2, TMEM150A, STAR

Low expression (493):
ZC3H13, HELB, HOXD9, SRGAP2C, PCDHB7, RAPGEF5, KCNK6, CRIPTO, IFNA4, TK1, P2RY11, PCDHB3, DUS1L, COL26A1, FXYD4, PPAN-P2RY11, HSFX1, ANP32AP1, PSMB9, PRSS21, UNC5B, ADO, MTDH, LOC645181, ZNF488,
RAB5B, LOC100129917, SESTD1, FOXP1, NACC1, MEF2A, MOGS, WDR53, LOC645195, PAPPA2, RGCC, PTPN1, VASH1, CYP4F2, FRMD8, CDX1, ACTN4, SECISBP2, TPX2, RTL3, OPN1LW, MOGAT2, TNFSF9, MLXIP, STARD9,
PAQR4, SP2, ZNF446, LANCL1, PTK2, EIF2S3, NKAIN2, PPP1R12B, PELI1, MAP7, CACNA1F, LOC653602, AFG3L1P, STAP2, ADAMTS13, SLC6A8, SMARCE1, ARHGEF2, MBNL2, AOPEP, IPO13, SERTAD2, KRT83, WFDC12, MARK3,
LIF, KLF13, PTMA, LINC02901, SH3YL1, MYH9, PLEKHG6, KRTAP21-1, KLF9, RAF1, RAB38, LOC644172, CCDC43, RECK, GAPDH, UBE2G1, KRTAP5-6, KRTAP12-2, CALM1, EIF4B, MYSM1, PCDHB2, RNF5P1, EIF4H, CABIN1,
PIP4K2C, DSP, LOC283588, BDKRB2, DNAJC17, LRRC37A16P, HOXC12, EZH1, SPDYE2B, EPN3, RNF44, ROBO4, SEPTIN7P2, SLC34A1, SUN2, CDK19, NFAM1, SGCA, MMACHC, PRKCD, SLC6A10P, AFAP1L1, ZNF436, NFIX, URM1,
PLA2G7, MYO15B, MAP6D1, LOC100129104, SEC14L5, SFTPA1, HSD11B1, CDC20, GABPB2, ZSCAN31, YEATS2, BAX, CEP97, ZNF747, ENTPD7, ABHD6, TLCD3B, MAP3K11, ATP9B, MAN2A2, GJB5, PIN4P1, NFIC, SP9, PLA2G2D,
SLC25A53, NUDT1, B3GNT3, ARHGAP21, IDE, ZSCAN10, ZIC5, STAG3, GCGR, CRTC2, KRTAP10-5, EME1, SYNDIG1, ZDHHC11, LIPA, MYO1D, ARHGAP39, FLJ38668, PLAG1, TNF, ANKRD13B, SMUG1, TTBK1, FIRRE, MTMR2,
SCRT1, CLMN, LOXL2, KCNA1, DELE1, SRPK1, PCSK6, CPLX1, P2RX7, HUS1B, GJC1, GRAP, TARM1, PHC2, TFAP2C, LRRK1, SLC44A1, AZGP1, TRIM35, THTPA, ADGRA2, SLA, FAM131B, MALAT1, ABCA2,
LOC392145, ODF4, OR5B17, KRTAP6-3, CLCN4, SFTPB, RBPMS2, CRHR1, TTLL13, ENPP6, PACS2, ADORA2A-AS1, ANP32A, CCR3, ALX3, GOLGA8IP, SLC6A10PB, CORO2B, FGFR2, SH3BP5, CAMKK2, OR9Q1, SDHC, SLC39A5, WFIKKN2,
SFPQ, PIAS4, ORM1, ZNF835, AXIN1, OPA3, STK16, GDE1, NCK2, TTLL5, ZNF326, ELOVL1, RDH5, ZBTB7A, TMEM143, CARD17P, FIMP1, SCN4B, GSK3A, MED1, SMG1P1, ZG16B, LINC00174, AKAP17A, SEMA7A,
OSGIN1, AFF1, PRH2, SPPL2B, IDI2, SBF1, STRN, LOC100132644, AGPAT4-IT1, ELMO2, PCBP2, R3HCC1, NKX6-3, MPP1, COBL, FLCN, SCARA5, SEC14L1, ZNF731P, IL23A, LMBR1L, HNRNPUL2, ANP32A-IT1, ANK3, KDM7A-DT,
SCHIP1, CEP152, SLC35E3, STK39, SEMA4C, LMO2, ABHD17B, PRDM2, OPRD1, GRIN2C, FOXD3, PDCD6IPP2, TNFSF13B, NFYC, SERTAD1, CREB5, NAP1L1, EIF3D, PLEKHH1, ANKRD11, OSTF1, USF2, SMG1, PKD2, IL18BP,
CARD16, CCDC142, CYAT1, ATP2B2, KRTAP6-2, FNTB, MMP19, H2BC15, MYO1F, PMM2, FOXO4, STAT2, TOMM40L, GJB1, LOC441454, PLA2G2C, DOCK3, FEZ1, FLJ12825, RIPOR1, SV2B, PRSS57, ACTN2, BICDL2, C11orf24,
BCL2L2, TRMT13, DCAF8, ZNF684, TCF15, NRM, ELMO1, SLC45A4, SLC17A7, TMC7, CCSAP, ADAMTS14, SETD7, GHRL, F13A1, A4GALT, MST1R, SLC30A4, GTF2A1, SKI, LOC100129831, CD244, USP2, ZNF524, MOB3B,
TUT7, MRPL24, FAM238B, TMT1B, ESRRA, ANGPTL8, GAS2L1, SPNS2, CARD9, FAM53B, KCNK1, AREL1, CDCA8, OPN1MW, ANP32D, LY6G6C, MYH3, BACE1, HACD2, C22orf46P, ANAPC1, PROSER1, SLC31A2, CTDSP2, POLE3,
CA4, DEXI, CREBZF, TYRO3, TEPSIN, VWA2, HECW2, LOC441124, SFSWAP, ATG10, CACNA1A, GGT7, GTF3A, ZSCAN21, TWIST1, SLK, EIF4E2, FAM133B, HNRNPA2B1, PALM, SYNGR4, ATP8B1, APH1A, LOC730153, SLAIN1,
SFXN3, PLCXD1, RNF144A, YPEL2, GRM3, TFEB, ZNF764, BRD9, BMS1P4, TRIM46, FAM168B, ANXA11, PRDM8, LRRC58, INE1, GPC2, MGAT1, NXPH2, ARHGAP10, GPCPD1, LOC391334, RPL23AP32, AMELY, KRT8P41, ZNF143,
C20orf181, EDN1, MRGBP, NSA2, OIP5-AS1, BCAR1, EMC6, RAD51, SEC24C, BIRC5, DOT1L, NUCB1, POLDIP3, BTNL2, PCDHB9, GPATCH8, ZNF837, CTAG1B, MTIF3, ERICH1, CFL1P1, MYO18A, RNA28S5, PLAGL2, MYADML,
RGS7BP, DHX33, PRKAB1, ZBTB47, ZNF496, COL4A2, ZNF575, OPN4, MYO6, ADORA1, SETD1A, TRPM7, SH3PXD2A, CDC42EP5, PACSIN3, TSPAN14, KCNT1, ZBTB22, ERF, DUSP2, TAPBP, PARP1, GIT2, TRARG1, STC2,
ZBTB38, LINC00938, H2BC12, MCOLN1, CYTH3, DRC5, PAK4, OR2V2, MAPT-AS1, NR1D2, KCTD6, DPP9, KDM7A, ILRUN, TJAP1, PABPC4, ARAP3, SMARCD2

Gene set: posterior hypothalamic area, left
